Abnormal T cell apoptosis
Homo sapiens, Human Phenotype Ontology gene annotations

Abnormal apoptosis by peripheral blood T cells in an in vitro culture, compared to a healthy control sample. May be either spontaneous, induced by UV, X-ray, FasL or other agens. Commonly measured by surface expression of phosphatidyl serine labelled by Annexin V, but other methods such as staning of cleaved Caspases may be used by different laboratories.

Identifier: HP:0030886
Parent terms: is a Abnormal T cell physiology
Child terms with annotated genes: Decreased T cell apoptosis (5)

Genes with this phenotype in their diseases (3):
- FASLG (Fas ligand): Autoimmune lymphoproliferative syndrome (ORPHA:3261, frequent)
- FAS (Fas cell surface death receptor): Autoimmune lymphoproliferative syndrome (ORPHA:3261, frequent)
- CASP10 (caspase 10): Autoimmune lymphoproliferative syndrome (ORPHA:3261, frequent)

Further genes annotated to more specific terms (2):
CASP8, NRAS
